# ACOT7

Organism: Homo sapiens
Source: miEAA, miRTarBase mature

microRNAs (4):
hsa-miR-324-3p, hsa-miR-18a-3p, hsa-miR-155-5p, hsa-miR-1229-3p
